Organism: Rattus norvegicus
Source: Alliance of Genome Resources disease annotations
Evidence codes: IEA electronic annotation

Associated genes (1):
- Cep85l (centrosomal protein 85-like): implicated via orthology, IEA based on CEP85L (Hsa)

Disease: lissencephaly 10
A lissencephaly characterized by variably delayed development, mildly to moderately impaired intellectual development and language delay, seizures, brain features consistent with neuronal migration defects that has material basis in heterozygous mutation in the CEP85L gene on chromosome 6q22.31.
Identifier: DOID:0112229
Synonyms: CEP85L-RELATED CONDITION; LIS10
Parent terms: is a lissencephaly; is a autosomal dominant disease
